microRNA set: cytosol (GO:0005829)
Species: Mus musculus
Database: miEAA, GO Annotations indirect mature

microRNAs (747):
mmu-miR-3061-5p, mmu-miR-1199-5p, mmu-miR-466l-5p, mmu-miR-1843a-3p, mmu-miR-143-3p, mmu-miR-3110-5p, mmu-miR-302a-3p, mmu-miR-376c-3p, mmu-miR-484, mmu-miR-6902-3p, mmu-miR-466q, mmu-miR-1941-3p, mmu-miR-3113-5p, mmu-miR-181b-1-3p, mmu-miR-1933-5p, mmu-miR-3089-3p, mmu-miR-541-5p, mmu-miR-106a-5p, mmu-miR-1892, mmu-miR-669o-5p, mmu-miR-1896, mmu-miR-711, mmu-miR-5124a, mmu-miR-7001-3p, mmu-miR-466j,
mmu-miR-3067-5p, mmu-miR-3961, mmu-miR-684, mmu-miR-5128, mmu-miR-702-3p, mmu-miR-344f-5p, mmu-miR-382-5p, mmu-miR-1931, mmu-miR-335-5p, mmu-let-7f-5p, mmu-miR-214-3p, mmu-miR-1938, mmu-miR-190a-5p, mmu-miR-199a-5p, mmu-miR-770-5p, mmu-miR-672-3p, mmu-miR-1190, mmu-miR-1843a-5p, mmu-miR-669n, mmu-miR-130a-3p, mmu-miR-329-3p, mmu-miR-5107-5p, mmu-miR-1955-3p, mmu-miR-93-5p, mmu-miR-3100-3p,
mmu-miR-5135, mmu-miR-511-3p, mmu-miR-3093-3p, mmu-miR-3971, mmu-miR-1952, mmu-miR-17-3p, mmu-miR-465c-5p, mmu-miR-1197-3p, mmu-miR-452-3p, mmu-miR-182-5p, mmu-miR-137-3p, mmu-miR-134-5p, mmu-miR-760-5p, mmu-let-7g-5p, mmu-miR-146b-5p, mmu-let-7e-5p, mmu-miR-1224-5p, mmu-miR-5617-5p, mmu-miR-1839-5p, mmu-miR-3085-3p, mmu-miR-7116-3p, mmu-miR-717, mmu-miR-3076-3p, mmu-miR-376b-3p, mmu-miR-6997-3p,
mmu-miR-1970, mmu-miR-421-5p, mmu-miR-297a-5p, mmu-miR-412-3p, mmu-miR-875-5p, mmu-miR-411-5p, mmu-miR-3086-5p, mmu-miR-448-5p, mmu-miR-30b-5p, mmu-miR-449b, mmu-miR-1934-5p, mmu-miR-698-3p, mmu-miR-27a-5p, mmu-miR-682, mmu-miR-448-3p, mmu-miR-200c-3p, mmu-miR-758-3p, mmu-miR-694, mmu-miR-683, mmu-miR-380-3p, mmu-miR-1928, mmu-miR-509-3p, mmu-miR-540-3p, mmu-miR-489-3p, mmu-miR-3076-5p,
mmu-miR-5100, mmu-miR-216b-5p, mmu-miR-5125, mmu-miR-501-3p, mmu-miR-466d-5p, mmu-miR-297c-5p, mmu-miR-206-3p, mmu-miR-3964, mmu-miR-344f-3p, mmu-miR-5129-5p, mmu-miR-343, mmu-miR-22-3p, mmu-miR-3106-5p, mmu-miR-184-3p, mmu-miR-362-5p, mmu-miR-370-3p, mmu-miR-875-3p, mmu-miR-5046, mmu-miR-31-5p, mmu-miR-697, mmu-miR-743a-3p, mmu-miR-23a-3p, mmu-miR-539-3p, mmu-miR-141-3p, mmu-miR-290a-3p,
mmu-miR-151-5p, mmu-miR-466c-5p, mmu-miR-344d-3p, mmu-miR-19b-3p, mmu-miR-337-5p, mmu-miR-3074-5p, mmu-miR-191-5p, mmu-miR-7025-5p, mmu-miR-7a-1-3p, mmu-miR-466i-5p, mmu-miR-339-5p, mmu-miR-883b-5p, mmu-miR-1941-5p, mmu-miR-463-3p, mmu-miR-211-5p, mmu-miR-706, mmu-miR-505-3p, mmu-miR-208a-3p, mmu-miR-546, mmu-miR-215-5p, mmu-miR-122-5p, mmu-miR-669a-3p, mmu-miR-218-5p, mmu-let-7c-5p, mmu-miR-3088-3p,
mmu-miR-216a-5p, mmu-miR-212-3p, mmu-miR-345-5p, mmu-miR-224-5p, mmu-miR-99b-5p, mmu-miR-7068-3p, mmu-miR-145a-5p, mmu-miR-483-5p, mmu-miR-669a-5p, mmu-miR-292a-3p, mmu-miR-3093-5p, mmu-miR-92a-2-5p, mmu-miR-449a-5p, mmu-miR-202-3p, mmu-miR-30d-5p, mmu-miR-369-5p, mmu-miR-3058-5p, mmu-miR-709, mmu-miR-323-5p, mmu-miR-29a-5p, mmu-miR-669m-5p, mmu-miR-1981-5p, mmu-miR-340-3p, mmu-miR-155-5p, mmu-miR-3098-3p,
mmu-miR-3065-5p, mmu-miR-145b, mmu-miR-5110, mmu-miR-762, mmu-miR-344c-3p, mmu-miR-384-3p, mmu-miR-691, mmu-miR-1258-5p, mmu-miR-7008-3p, mmu-miR-409-3p, mmu-miR-7013-3p, mmu-miR-1198-3p, mmu-miR-486b-5p, mmu-miR-29b-3p, mmu-miR-23a-5p, mmu-miR-467e-5p, mmu-miR-3968, mmu-miR-20b-5p, mmu-miR-429-3p, mmu-miR-3105-3p, mmu-miR-377-3p, mmu-miR-5101, mmu-miR-669c-5p, mmu-miR-671-5p, mmu-miR-767,
mmu-miR-1968-5p, mmu-miR-467e-3p, mmu-miR-672-5p, mmu-miR-1955-5p, mmu-miR-188-5p, mmu-miR-18a-5p, mmu-miR-129-5p, mmu-miR-200b-3p, mmu-miR-29c-3p, mmu-miR-710, mmu-miR-1898, mmu-miR-470-5p, mmu-miR-466f-3p, mmu-miR-92b-3p, mmu-miR-295-3p, mmu-miR-670-5p, mmu-miR-1900, mmu-miR-6715-3p, mmu-miR-344e-3p, mmu-miR-127-3p, mmu-miR-1905, mmu-miR-3063-3p, mmu-miR-532-3p, mmu-miR-1983, mmu-miR-1b-3p,
mmu-miR-1187, mmu-miR-495-3p, mmu-miR-669f-5p, mmu-miR-669g, mmu-miR-449a-3p, mmu-miR-412-5p, mmu-miR-674-5p, mmu-miR-135b-5p, mmu-miR-17-5p, mmu-miR-1193-3p, mmu-miR-669m-3p, mmu-miR-3070-3p, mmu-miR-20a-5p, mmu-miR-592-5p, mmu-miR-92a-3p, mmu-miR-696, mmu-miR-1936, mmu-miR-3086-3p, mmu-miR-3064-5p, mmu-miR-3091-3p, mmu-miR-7229-3p, mmu-miR-673-3p, mmu-miR-1960, mmu-miR-466e-5p, mmu-miR-760-3p,
mmu-miR-741-3p, mmu-miR-3473d, mmu-miR-3060-3p, mmu-miR-7018-5p, mmu-miR-5112, mmu-miR-34a-3p, mmu-miR-1894-5p, mmu-miR-667-3p, mmu-miR-759, mmu-miR-433-3p, mmu-miR-3072-3p, mmu-miR-217-5p, mmu-miR-5626-3p, mmu-miR-467b-5p, mmu-miR-1967, mmu-miR-3103-3p, mmu-miR-125a-5p, mmu-miR-7042-5p, mmu-miR-125b-5p, mmu-miR-323-3p, mmu-miR-221-3p, mmu-miR-707, mmu-miR-675-3p, mmu-miR-499-5p, mmu-miR-761,
mmu-miR-1298-5p, mmu-miR-3059-5p, mmu-miR-296-3p, mmu-miR-467c-3p, mmu-miR-669h-3p, mmu-miR-466f-5p, mmu-miR-3079-3p, mmu-miR-3473b, mmu-miR-1948-3p, mmu-miR-486a-5p, mmu-miR-34c-5p, mmu-miR-128-3p, mmu-miR-7026-3p, mmu-miR-505-5p, mmu-miR-3100-5p, mmu-miR-3089-5p, mmu-miR-878-5p, mmu-miR-708-5p, mmu-miR-26a-1-3p, mmu-miR-452-5p, mmu-miR-3099-3p, mmu-miR-29b-1-5p, mmu-miR-500-3p, mmu-miR-19a-3p, mmu-miR-804,
mmu-miR-7018-3p, mmu-miR-6380, mmu-miR-363-3p, mmu-miR-331-5p, mmu-miR-466o-3p, mmu-miR-25-3p, mmu-miR-1958, mmu-miR-466p-3p, mmu-miR-693-5p, mmu-miR-503-5p, mmu-miR-450a-5p, mmu-miR-350-3p, mmu-miR-222-3p, mmu-miR-1198-5p, mmu-miR-582-5p, mmu-miR-877-3p, mmu-miR-374b-5p, mmu-miR-3069-5p, mmu-miR-669k-3p, mmu-miR-297c-3p, mmu-miR-200a-3p, mmu-miR-3091-5p, mmu-miR-881-3p, mmu-miR-21a-5p, mmu-miR-124-3p,
mmu-miR-1964-5p, mmu-miR-2136, mmu-miR-15b-5p, mmu-miR-301b-3p, mmu-miR-34a-5p, mmu-miR-18b-5p, mmu-miR-695, mmu-miR-1a-3p, mmu-miR-338-5p, mmu-miR-7212-3p, mmu-miR-466d-3p, mmu-miR-743b-3p, mmu-miR-196b-5p, mmu-miR-3104-3p, mmu-miR-374c-5p, mmu-miR-551b-3p, mmu-miR-3074-2-3p, mmu-miR-24-3p, mmu-miR-10b-5p, mmu-miR-27b-3p, mmu-miR-714, mmu-miR-105, mmu-miR-1950, mmu-miR-3470a, mmu-miR-208b-3p,
mmu-miR-129-1-3p, mmu-miR-199a-3p, mmu-miR-466n-3p, mmu-miR-455-5p, mmu-miR-3572-3p, mmu-miR-1904, mmu-miR-30a-5p, mmu-miR-1912-3p, mmu-miR-181d-5p, mmu-miR-23b-5p, mmu-miR-7023-3p, mmu-miR-106b-5p, mmu-miR-107-3p, mmu-miR-331-3p, mmu-miR-2183, mmu-miR-3075-5p, mmu-miR-466p-5p, mmu-miR-322-5p, mmu-miR-876-5p, mmu-miR-713, mmu-miR-466i-3p, mmu-miR-721, mmu-miR-28b, mmu-miR-421-3p, mmu-miR-654-5p,
mmu-miR-330-5p, mmu-miR-451a, mmu-miR-3109-3p, mmu-miR-181b-5p, mmu-miR-34b-5p, mmu-miR-471-3p, mmu-miR-7220-5p, mmu-miR-204-5p, mmu-miR-3087-3p, mmu-miR-431-5p, mmu-miR-1194, mmu-let-7i-5p, mmu-miR-203-3p, mmu-miR-3061-3p, mmu-miR-1969, mmu-miR-665-3p, mmu-miR-882, mmu-miR-135a-5p, mmu-miR-26b-5p, mmu-miR-127-5p, mmu-miR-34b-3p, mmu-miR-3070-2-3p, mmu-miR-742-3p, mmu-miR-302c-3p, mmu-miR-5127,
mmu-miR-146a-5p, mmu-miR-148a-3p, mmu-miR-669d-5p, mmu-miR-302d-3p, mmu-miR-3095-5p, mmu-miR-3073a-3p, mmu-miR-324-3p, mmu-miR-5099, mmu-miR-1927, mmu-miR-205-5p, mmu-miR-208a-5p, mmu-miR-193a-3p, mmu-miR-30e-5p, mmu-miR-1903, mmu-miR-425-5p, mmu-miR-223-3p, mmu-miR-143-5p, mmu-miR-466o-5p, mmu-miR-1843b-5p, mmu-miR-181c-5p, mmu-miR-466k, mmu-miR-410-3p, mmu-miR-199b-3p, mmu-miR-654-3p, mmu-miR-3082-5p,
mmu-miR-491-5p, mmu-miR-342-3p, mmu-miR-9-5p, mmu-miR-668-3p, mmu-miR-466a-3p, mmu-miR-3090-3p, mmu-miR-15a-5p, mmu-miR-1956, mmu-miR-136-5p, mmu-miR-292a-5p, mmu-miR-692, mmu-miR-467a-5p, mmu-let-7b-5p, mmu-miR-2861, mmu-miR-677-5p, mmu-miR-466b-5p, mmu-miR-653-5p, mmu-miR-101c, mmu-miR-712-5p, mmu-miR-690, mmu-miR-16-5p, mmu-miR-125a-3p, mmu-miR-101b-3p, mmu-miR-339-3p, mmu-miR-290a-5p,
mmu-miR-687, mmu-miR-30c-5p, mmu-miR-326-3p, mmu-miR-5130, mmu-miR-3077-3p, mmu-miR-450b-3p, mmu-miR-497a-5p, mmu-miR-466e-3p, mmu-miR-669f-3p, mmu-miR-3102-5p, mmu-miR-1953, mmu-miR-504-5p, mmu-miR-181c-3p, mmu-miR-3084-3p, mmu-miR-26a-5p, mmu-miR-3071-5p, mmu-miR-144-3p, mmu-miR-301a-3p, mmu-miR-467f, mmu-miR-880-3p, mmu-miR-704, mmu-miR-126a-5p, mmu-miR-33-3p, mmu-miR-3094-5p, mmu-miR-294-5p,
mmu-miR-203-5p, mmu-miR-680, mmu-miR-188-3p, mmu-miR-342-5p, mmu-miR-490-5p, mmu-miR-1930-5p, mmu-miR-466f, mmu-miR-96-5p, mmu-miR-3073a-5p, mmu-miR-5108, mmu-miR-3095-3p, mmu-miR-467b-3p, mmu-miR-1929-5p, mmu-miR-367-3p, mmu-miR-493-3p, mmu-miR-363-5p, mmu-miR-129-2-3p, mmu-miR-5114, mmu-miR-101a-3p, mmu-miR-193b-3p, mmu-miR-3062-5p, mmu-miR-3470b, mmu-miR-6998-3p, mmu-miR-532-5p, mmu-miR-291a-3p,
mmu-miR-1897-5p, mmu-miR-3092-3p, mmu-miR-599, mmu-miR-3473c, mmu-miR-466m-5p, mmu-miR-686, mmu-let-7d-5p, mmu-miR-382-3p, mmu-miR-5126, mmu-miR-140-5p, mmu-miR-543-3p, mmu-miR-1191a, mmu-miR-192-5p, mmu-miR-876-3p, mmu-miR-28c, mmu-miR-5098, mmu-miR-467g, mmu-miR-615-5p, mmu-miR-466m-3p, mmu-miR-1946b, mmu-miR-344g-3p, mmu-miR-10a-5p, mmu-miR-466n-5p, mmu-miR-1897-3p, mmu-miR-3112-5p,
mmu-miR-883b-3p, mmu-miR-142a-3p, mmu-miR-450b-5p, mmu-miR-1894-3p, mmu-miR-327, mmu-miR-802-5p, mmu-miR-669j, mmu-miR-693-3p, mmu-miR-883a-3p, mmu-miR-3057-3p, mmu-miR-466l-3p, mmu-miR-152-3p, mmu-miR-878-3p, mmu-miR-320-3p, mmu-miR-679-3p, mmu-miR-362-3p, mmu-miR-3108-5p, mmu-miR-5121, mmu-miR-7217-5p, mmu-miR-3083-5p, mmu-miR-3098-5p, mmu-miR-544-3p, mmu-miR-346-5p, mmu-miR-3475-3p, mmu-miR-202-5p,
mmu-miR-705, mmu-miR-351-5p, mmu-miR-3057-5p, mmu-miR-195a-5p, mmu-miR-6974-3p, mmu-miR-743b-5p, mmu-miR-540-5p, mmu-miR-124-5p, mmu-miR-6951-3p, mmu-miR-142a-5p, mmu-miR-6356, mmu-miR-194-5p, mmu-miR-615-3p, mmu-miR-669a-3-3p, mmu-miR-3970, mmu-miR-1306-5p, mmu-miR-411-3p, mmu-miR-1946a, mmu-miR-146a-3p, mmu-miR-501-5p, mmu-miR-210-3p, mmu-miR-574-3p, mmu-miR-703, mmu-miR-466h-5p, mmu-miR-3110-3p,
mmu-miR-383-5p, mmu-miR-466a-5p, mmu-miR-764-3p, mmu-miR-150-5p, mmu-miR-297b-3p, mmu-miR-23b-3p, mmu-miR-294-3p, mmu-miR-212-5p, mmu-miR-542-3p, mmu-miR-29a-3p, mmu-miR-3965, mmu-miR-5116, mmu-miR-590-3p, mmu-miR-185-5p, mmu-miR-664-3p, mmu-miR-3097-3p, mmu-miR-465b-5p, mmu-miR-3082-3p, mmu-miR-3473a, mmu-miR-669i, mmu-miR-681, mmu-miR-669o-3p, mmu-miR-3966, mmu-miR-139-5p, mmu-miR-883a-5p,
mmu-miR-219a-5p, mmu-miR-568, mmu-miR-365-3p, mmu-miR-291b-3p, mmu-miR-98-5p, mmu-miR-679-5p, mmu-miR-24-2-5p, mmu-miR-148b-3p, mmu-miR-1b-5p, mmu-miR-3079-5p, mmu-miR-361-5p, mmu-miR-5133, mmu-miR-133a-3p, mmu-miR-877-5p, mmu-miR-455-3p, mmu-miR-378a-3p, mmu-miR-669e-3p, mmu-miR-340-5p, mmu-miR-3066-5p, mmu-miR-466b-3p, mmu-miR-467h, mmu-miR-434-3p, mmu-miR-103-3p, mmu-miR-496a-3p, mmu-miR-490-3p,
mmu-miR-7a-5p, mmu-miR-7a-2-3p, mmu-miR-1906, mmu-miR-1306-3p, mmu-miR-132-3p, mmu-miR-669b-5p, mmu-miR-582-3p, mmu-miR-669e-5p, mmu-miR-187-3p, mmu-miR-28a-5p, mmu-miR-21a-3p, mmu-miR-1195, mmu-miR-5120, mmu-miR-325-3p, mmu-miR-509-5p, mmu-miR-344g-5p, mmu-miR-291a-5p, mmu-miR-130b-3p, mmu-miR-5134-5p, mmu-miR-574-5p, mmu-miR-673-5p, mmu-miR-375-3p, mmu-miR-295-5p, mmu-miR-22-5p, mmu-miR-7078-3p,
mmu-miR-3078-5p, mmu-miR-463-5p, mmu-miR-5119, mmu-miR-344-3p, mmu-miR-467d-3p, mmu-miR-181a-5p, mmu-miR-669l-5p, mmu-miR-544-5p, mmu-miR-5136, mmu-miR-151-3p, mmu-miR-338-3p, mmu-miR-871-3p, mmu-miR-3969, mmu-miR-125b-2-3p, mmu-miR-1907, mmu-miR-1971, mmu-miR-1264-5p, mmu-miR-468-3p, mmu-miR-345-3p, mmu-miR-324-5p, mmu-miR-3967, mmu-miR-297b-5p, mmu-miR-3474, mmu-miR-138-5p, mmu-miR-1264-3p,
mmu-miR-298-5p, mmu-miR-5113, mmu-miR-3471, mmu-miR-33-5p, mmu-miR-1192, mmu-miR-5106, mmu-miR-7b-5p, mmu-miR-126a-3p, mmu-miR-1954, mmu-miR-676-3p, mmu-miR-1961, mmu-miR-1949, mmu-miR-183-5p, mmu-miR-369-3p, mmu-miR-299a-3p, mmu-miR-328-3p, mmu-miR-201-5p, mmu-miR-669p-5p, mmu-miR-384-5p, mmu-miR-296-5p, mmu-miR-3472, mmu-miR-302b-3p, mmu-miR-216c-5p, mmu-miR-409-5p, mmu-miR-590-5p,
mmu-miR-511-5p, mmu-miR-488-3p, mmu-miR-539-5p, mmu-miR-494-3p, mmu-miR-666-5p, mmu-miR-873a-5p, mmu-miR-96-3p, mmu-miR-300-3p, mmu-miR-1933-3p, mmu-miR-466c-3p, mmu-miR-135a-2-3p, mmu-miR-3069-3p, mmu-miR-207, mmu-miR-378b, mmu-miR-155-3p, mmu-miR-196a-5p, mmu-miR-3102-3p, mmu-miR-449c-5p, mmu-miR-381-3p, mmu-miR-3097-5p, mmu-miR-3064-3p, mmu-miR-27a-3p, mmu-miR-7650-3p, mmu-miR-291b-5p, mmu-miR-666-3p,
mmu-miR-871-5p, mmu-miR-3963, mmu-miR-669c-3p, mmu-miR-5104, mmu-miR-32-5p, mmu-miR-3105-5p, mmu-miR-466h-3p, mmu-miR-335-3p, mmu-miR-1188-5p, mmu-miR-3074-1-3p, mmu-miR-5123, mmu-miR-337-3p, mmu-miR-186-5p, mmu-let-7a-5p, mmu-miR-3068-5p, mmu-miR-764-5p, mmu-miR-1943-5p, mmu-miR-453, mmu-miR-149-5p, mmu-miR-1251-5p, mmu-miR-466g, mmu-miR-465a-5p
